# abnormal innervation

Organism: Mus musculus (genes given as human orthologs)
Source: Harmonizome dataset MPO Gene-Phenotype Associations
Set type: phenotype
Association: gene-phenotype associations from phenotyping studies of knockout mice
Measurement: association by various assays depending on phenotype

the malformation, misprojection, abnormal fasciculation or abnormal refinement of the connection, of nerve fibers to a target (Mammalian Phenotype Ontology, MP_0002184)

Genes (150):
L1CAM, ERBB4, ATP2B2, GBX2, GARS1, POU4F2, OR10A4, CLIP3, ALCAM, NTRK2, EFNA5, ECEL1, CHL1, ESR1, TLX2, CHRNA9, NTF4, NKX2-8, OR8A1, NPPC, GPR143, RUNX3, ESR2, SCYL1, CLP1,
PSAP, NTF3, KCNMA1, CACNB3, NPTX2, NGF, TENM3, TOP2B, AGA, CHD7, SEMA3A, GABRB3, ACAN, NRG1, OR10A2, ADCY3, CHN1, GNAQ, GRID2, MYO7A, FGF10, IGHMBP2, MUSK, TENM2, SCRIB,
EPG5, ETV4, ROBO2, GATA3, GFRA3, EPHB2, CHRNA1, CELSR3, TRPC2, DLG4, KAT6A, ARHGAP35, NME1, FFAR3, PLXNA4, SLITRK6, GAN, BMP4, EEF1A2, DOK7, AGRN, UNC5C, PINK1, PTPN13, EGLN3,
FRZB, VAX1, SH2D3C, DLX5, CHRNG, SEMA3E, CNTN2, LMX1B, NMNAT2, EBF3, SLC17A8, GFI1, CHRNA10, EBF2, NDN, SLC5A7, OLIG2, EGFR, HOXD1, CHAT, EFNB3, GAP43, EPHA4, CACNG2, POU4F3,
NPR2, CACNA1S, CACNA1D, CBLN1, HTR3A, NPTX1, HOXB13, PAX2, GABRA5, KLF7, NR5A1, NTRK3, GFRA1, JAM3, CALCB, EFNA2, ZEB1, MET, EN1, NGFR, ISL2, NRP2, RET, DNER, PLCB4,
EPHA5, OR10A5, SLC18A3, FBXO45, BOC, DCC, RELN, CACNA1F, ERBB2, VAX2, REN, ETV1, NPTXR, BDNF, DYNC1H1, EPHB1, MNX1, FGFR3, ALS2, PAX8, SEMA3F, IGF1, GDNF, GABRB2, LMNB1

Link: http://www.informatics.jax.org/searches/Phat.cgi?id=MP:0002184
